Organism: Homo sapiens
Source: miEAA, miRPathDB GO Biological process mature

microRNAs (1):
hsa-miR-451a

microRNA set: regulation of postsynaptic membrane potential
